Organism: Homo sapiens
Source: miEAA, GO Annotations indirect mature

microRNAs (9):
- hsa-miR-6843-3p
- hsa-miR-6790-3p
- hsa-miR-192-5p
- hsa-miR-6848-3p
- hsa-miR-3663-5p
- hsa-miR-378a-5p
- hsa-miR-6131
- hsa-miR-215-5p
- hsa-miR-6821-3p

microRNA set: UFM1 activating enzyme activity (GO:0071566)
